Organism: Homo sapiens
Source: Enrichr library lncHUB lncRNA Co-Expression
Set type: genes whose expression correlates most with the named gene across public RNA-seq samples
Resource: https://amp.pharm.mssm.edu/lnchub/

Genes (100):
AK7 AK8 AKAP14 ANKRD66 ARMC3 B9D1 B9D2 C11orf97 C6orf118 CAPSL CATIP CCDC157 CCDC40 CCDC89 CCNO CDHR4 CDK20 CETN2 CFAP107 CFAP126 CFAP144 CFAP161 CFAP184 CFAP206 CFAP210
CFAP263 CFAP45 CFAP53 CFAP77 CFAP90 CFAP97D2 CFAP99 CIMAP3 CIMIP1 CIMIP6 CROCC2 DNAAF3 DNAAF8 DNAI1 DNAI7 DNAJB13 DPCD DRC10 DRC2 DRC7 DYDC1 DYNLT4 EFCAB12 EFHB ENO4
FBXO15 FOXJ1 FUZ GAS2L2 GON7 IFT22 IFT43 IFT70B KLHDC9 LIAT1 LOC102723475 LRRC23 LRRC43 LRRC46 LRRC73 MDH1B MORN2 MORN5 NME5 NPHP1 ODAD1 ODAD4 OSCP1 PIERCE1 PIERCE2
PIH1D2 PPIL6 PRSS54 RIBC1 ROPN1L RSPH1 SAMD15 SPA17 SPACA9 SPAG8 SPATA17 SPEF1 STOML3 TCTN2 TEKT1 TEKT2 TEKT4 TMEM231 TSNAXIP1 TUBA4B WDR38 WDR54 WDR93 ZMYND10 ZMYND12

Gene set: ROPN1L-AS1
